Disease: neuronal intranuclear inclusion disease
Species: Rattus norvegicus
Database: Alliance of Genome Resources disease annotations
Description: A neurodegenerative disease that is characterized by a wide range of clinical manifestations, including pyramidal and extrapyramidal symptoms, cerebellar ataxia, cognitive decline and dementia, peripheral neuropathy, and autonomic dysfunction, and that has material basis in heterozygous repeat expansion (CGG) in the 5-prime untranslated region of the NOTCH2NLC gene on chromosome 1q21.
Identifier: DOID:0081294
Synonyms: NIID
Parent terms: is a autosomal dominant disease; is a neurodegenerative disease
Evidence codes: IEA electronic annotation

Associated genes (1):
- Optn (optineurin): marker via orthology, IEA based on OPTN (Hsa)
